Gene list: cleavage
Species: Homo sapiens
Database: Harmonizome dataset Phosphosite Textmining Biological Term Annotations
Set type: biological term
Association: protein-biological term associations by occurrence of biological term in abstracts of publications describing phosphosite on protein
Measurement: association by text-mining

Genes (224):
HPSE, CDK11B, CDCP1, BID, IFI16, MAPK14, MYL9, PRH2, DSPP, EGFR, RACGAP1, PRKDC, RB1, DSTN, AGAP2, C3, FLNA, STAT3, MSN, TP73, RAD51, SMARCAL1, CASP6, JUN, RHO,
PIK3R1, FURIN, LMNB1, GAST, BRCA1, NPM1, PTK2, GRIN2B, SYN1, CDC25C, COL17A1, ESPL1, ACE, LCAT, CDK5, PRKD1, ANXA2, STAR, SSB, PSEN2, HSPA5, RPS6KA1, RAD9A, RPS6, CEACAM1,
BACE1, SVIL, ACO1, ZYX, ATP2B4, MAPK8, STAT1, DLG4, CDK5R1, PAK2, ERBB2, CHEK2, SP1, DROSHA, FOXO1, STATH, EIF4E, MAP2K4, THOP1, LGALS3, PRKACA, AURKB, CDC25A, TRPM7, SPTB,
PXN, PAK1, VTN, PDIA6, ADD1, CSNK2B, DES, SATB1, ECT2, SNRNP70, DPYSL2, CFL1, FES, GSK3B, GSK3A, CSN1S1, EZR, HTRA2, NFKB2, HTT, CCNE1, CASP8, RPS6KB1, KCNIP3, GYS1,
JUNB, PDPK1, INSR, ITGB3, PIK3CB, GRIN2A, CDK2, BCL2L11, PITPNM1, ACIN1, HDGF, APP, GJA8, MIP, RAG1, KIF23, HMGCR, RASSF1, PRH1, CASP9, STAT6, CPEB1, FGA, SRC, UNG,
DAP3, AKT1, VIM, LCP2, SNAP25, MAPT, GTF2B, MAPK3, PTK2B, ADAM17, PRKAA2, TJP1, STK4, PRKCD, SLITRK1, TAB2, CDC25B, KIT, YY1, PKN1, INCENP, STAT5A, SPTAN1, KAT7, CTNNB1,
H2BC3, ATM, PA2G4, TOP2B, AMELY, C5AR1, HSP90AA1, MAX, SREBF1, CASP2, CDK1, HSPB1, DDX5, POLR2A, PENK, CDX2, TAOK2, MAPRE2, XRCC4, MAPK1, PRL, RTN4, H2AX, STK3, G6PC1,
RPA2, TARDBP, MAP2K2, PRKN, MAPK9, ARHGEF2, PPP1R12A, PAM, GFAP, IL16, MAP2K1, GMNN, GPHN, GPAM, ATP7B, DCLRE1C, MET, ICAM1, PDE4A, PYGM, PARL, CRK, MYL12B, BAD, F5,
PRC1, MTOR, TP53, CHEK1, CAVIN1, GRIA1, BCL2, NFKBIA, PSEN1, EIF2S1, TLN1, GAP43, RDX, CDCA8, CRMP1, CFTR, TOP1, PPP1CA, PIK3CG, RAG2, ARPP21, GOLGA3, BIRC5, CSN2
